# acute kidney tubular necrosis

Organism: Rattus norvegicus
Source: Rat Genome Database disease ontology annotations
Evidence codes: IEP expression pattern; ISO sequence orthology

An acute kidney failure that is characterized by necrosis of epithelial tubule cells.

Genes annotated directly (12):
- Sod2 (superoxide dismutase 2): ISO from CTD PMID:19917352
- Tek (TEK receptor tyrosine kinase): IEP PMID:16284088
- Pomc (proopiomelanocortin): ISO from CTD PMID:4358912
- Havcr1 (hepatitis A virus cellular receptor 1): ISO PMID:12081583
- Bmp7 (bone morphogenetic protein 7): IEP PMID:16284088
- Ciita (class II, major histocompatibility complex, transactivator): ISO PMID:9422398
- Ppara (peroxisome proliferator activated receptor alpha): ISO from CTD PMID:19834340
- Cct7 (chaperonin containing TCP1 subunit 7): ISO from CTD PMID:31825490
- Ak4 (adenylate kinase 4): IEP PMID:21152904
- Nog (noggin): IEP PMID:16284088
- Fabp1 (fatty acid binding protein 1): ISO from CTD PMID:18368030
- Gsr (glutathione-disulfide reductase): IEP PMID:12885594; ISO PMID:17078987

Identifier: DOID:12556
Synonyms: acute renal failure with lesion of tubular necrosis; acute renal failure with tubular necrosis; acute tubular necrosis; acute tubule necrosis; ATN - acute tubular necrosis; Lower Nephron Nephroses
Parent terms: is a acute kidney failure
